Organism: Homo sapiens
Source: Enrichr library PFOCR Pathways 2023
Set type: genes read from a pathway figure of a published paper
Resource: https://pfocr.wikipathways.org/

Genes (14):
CD14 CD40 CD86 IRF3 IRF7 JUN LBP MOK MYD88 TAB1 TAB2 TIRAP TOLLIP TRAF3

Gene set: PMC5391973 F4
Study: PMC5391973
